typical adult-onset autosomal dominant demyelinating leukodystrophy
Homo sapiens, Rat Genome Database disease ontology annotations

An adult onset demyelinating leukodystrophy characterized by autonomic abnormalities, pyramidal and cerebellar dysfunction, and symmetric demyelination of the CNS, presenting in the fourth or fifth decade of life, and that has material basis in a heterozygous tandem genomic duplication on chromosome 5q23 that results in an extra copy of the lamin B1 gene (LMNB1), but also alters regulatory sequences that affect expression of other genes.

Identifier: DOID:0060785
Synonyms: ADLD; adult-onset autosomal dominant demyelinating leukodystrophy; adult-onset autosomal dominant leukodystrophy; adult-onset leukodystrophy; autosomal-dominant or late-onset type Pelizaeus-Merzbacher disease; multiple sclerosis-like disorder
Parent terms: is a autosomal dominant disease; is a adult onset demyelinating leukodystrophy
Evidence codes: IAGP association of genotype and phenotype; ISS sequence or structural similarity

Genes annotated directly (5):
- ADAR (adenosine deaminase RNA specific): IAGP from ClinVar PMID:15955093
- EIF2B5 (eukaryotic translation initiation factor 2B subunit epsilon): IAGP from ClinVar PMID:25741868
- HTRA1 (HtrA serine peptidase 1): IAGP from ClinVar
- LMNB1 (lamin B1): IAGP from ClinVar; IAGP PMID:16951681; IAGP from ClinVar PMID:25741868; 2 more
- NOTCH3 (notch receptor 3): IAGP from ClinVar; IAGP from ClinVar PMID:15834040
